Organism: Mus musculus
Source: miEAA, miRWalk GO mature

microRNAs (11):
- mmu-miR-125b-5p
- mmu-miR-149-5p
- mmu-miR-15a-5p
- mmu-miR-26a-5p
- mmu-miR-297a-5p
- mmu-miR-30e-5p
- mmu-miR-324-3p
- mmu-miR-324-5p
- mmu-miR-326-3p
- mmu-miR-466h-5p
- mmu-miR-9-5p

microRNA set: GO0031102 neuron projection regeneration
